# fragile X-associated tremor/ataxia syndrome

Organism: Xenopus laevis
Source: Alliance of Genome Resources disease annotations
Evidence codes: IEA electronic annotation

A X-linked hereditary ataxia that is characterized by adult-onset progressive intention tremor and gait ataxia, has material basis in expanded trinucleotide repeat of the FMR1 gene that results in a toxic gain of function of FMR1 RNA.

Associated genes (2):
- fmr1.L (fragile X messenger ribonucleoprotein 1 L homeolog): implicated via orthology, IEA based on FMR1 (Hsa)
- fmr1.S (fragile X messenger ribonucleoprotein 1 S homeolog): implicated via orthology, IEA based on FMR1 (Hsa)

Identifier: DOID:0050879
Synonyms: Fragile X Tremor Ataxia Syndrome; FXTAS; FXTAS syndrome
Parent terms: is a X-linked hereditary ataxia; is a fragile X syndrome; is a Tremor
